tyrosine metabolic process
Homo sapiens, Harmonizome dataset GO Biological Process Annotations

The chemical reactions and pathways involving tyrosine, an aromatic amino acid, 2-amino-3-(4-hydroxyphenyl)propanoic acid. (Gene Ontology, GO_0006570)

Link: http://amigo.geneontology.org/amigo/term/GO:0006570
Set type: biological process
Association: gene-biological process associations from curated gene annotations
Measurement: association by literature curation

Genes (9):
- TAT (tyrosine aminotransferase)
- HGD (homogentisate 1,2-dioxygenase)
- TYR (tyrosinase)
- DCT (dopachrome tautomerase)
- TH (tyrosine hydroxylase)
- GSTZ1 (glutathione S-transferase zeta 1)
- ATP7A (ATPase copper transporting alpha)
- FAH (fumarylacetoacetate hydrolase)
- HPD (4-hydroxyphenylpyruvate dioxygenase)
